TOP2B
Homo sapiens, miEAA, miRTarBase mature

microRNAs (13):
hsa-miR-6513-5p hsa-miR-1290 hsa-miR-6728-5p hsa-miR-3614-3p hsa-miR-450b-3p hsa-miR-3180-5p hsa-miR-1248 hsa-miR-6512-3p hsa-miR-26b-5p hsa-miR-769-3p hsa-miR-6720-5p hsa-miR-5089-5p hsa-miR-6849-3p
